# ZNF217 (zinc finger protein 217)

Organism: Homo sapiens
Source: ChEA3 tissue library, pancreas
Content: genes co-expressed with the factor in samples of this tissue

Co-expressed genes (300):
IGF2BP3, EIF2S3, GART, SLC38A2, CKAP5, PAK2, USP10, GEMIN5, ICAM5, RRP1B, ECT2, MYC, C1QL4, NT5E, CYB5B, FMNL2, ADGRG6, RP11-575G13.2, ADARB1, GOLGA8H, SPRY4, RAP2B, NDC1, NUP160, HNRNPA1P10,
MTCYBP21, RTTN, HEATR1, RYK, IGF2BP2, HOXB9, SRPK1, SLC39A10, DLX4, SMURF2, DOCK11, SEMA3C, ANAPC1, OSR1, MCCC2, NEMP1, ULBP3, GMPS, GABRD, DESI2, SMS, SEMA3A, EREG, ANKRD50, COLGALT1,
USP28, ISM2, XPO5, NUP155, CHEK2, CEP170, RFX5, RFWD3, COL6A4P1, HOXB8, DHX33, LRPPRC, ERI1, HTR6, DLX1, PYGL, ANKRD34B, CUBN, NUP205, IL27RA, ADAM17, EPOP, ZMYM1, ADAM11, LIPA,
NLN, NOB1, LMNB1, ANKRD27, ERMP1, UHRF2, CIT, UAP1, SIX4, FEZ2, STIL, TFAP2A, MSH2, SLC5A3, SERPINB9, DLG1, GPAT3, SIX1, F2R, TOPBP1, NUF2, WDR75, EFTUD2, CNOT6, FAM86JP,
SH3TC2, RSPO4, XPO1, ZNF280A, IMMT, PKD1L1, STK17A, TAF4B, KIF14, MCM6, CSPG5, CNN2P9, RP11-178C3.8, TRIP12, RNF182, TMPO, CKAP2, RP11-312J18.5, GPSM2, CDCA7, PTX3, NOLC1, NFU1P2, RUMY3, ALDH7A1,
IPO11, GJC1, FAM220CP, ZW10, NMT2, AC018641.7, EPHA4, DUXAP8, NPAS1, DPYD, CDK19, NUDT21, MOK, MRPS27, ANKRD33B, HNRNPA1P49, NEMP2, MTND5P1, DKKL1, PRMT3, NOC3L, ASPM, JADE3, GNL3LP1, ERCC6,
SMARCD2, PRDM8, CNOT1, EEF1A1, RP11-761N21.2, CGREF1, UTP14A, PRKCI, P2RX5, RP11-864G5.1, SHCBP1, NCAPG, INTS13, SPTLC1P1, BUB1, SMC4, PHF6, DHFR, FSD1, NCAPD2, POGLUT3, DENND10P1, SBK3, MTND6P21, TCFL5,
KPNA4, PSPC1P1, CSE1L, ATIC, GTF2H3, CDC25B, WARS1, RAET1K, SNTB2, PAICS, DLGAP5, CALB2, PHLDA1, PARPBP, RPA1, ESYT2, NR2F1, NCAPG2, HENMT1, OPRL1, LTA4H, MRPL30, SCML2, ODF2, CDC23,
OTX1, NRROS, TMEM221, CAP2, DARS2, DNER, RP11-339B21.8, AC011290.5, DNA2, PMS2, VIM, DTL, CAMKK2, WDHD1, SEC14L1, ARMC12, BZW2, MBTPS2, LMNB2, IARS2, RP11-573D15.1, KMT5A, NDC80, RAB27B, ABCA10,
PRKDC, MYPN, ARF6, HACD2, PLK4, TAF5, KIF11, NPM1, IPO8, ADSS2, AC009487.6, MCIDAS, SF3B3, SGK1, DRC11, RPL36A, AK4P3, TP53, OSTN, C18orf54, KIF18A, CASTOR1, PCYT1A, CCDC68, RUMY1,
LAS1L, TSSK5P, ALG1L13P, CCT7P2, POLR1B, SLC16A1, PDCD11, RCOR1, EZH2, TTK, KIF15, CLDN11, HASPIN, GFM2, RACK1, AIFM1, PYGB, SLC45A1, HMMR, VEGFC, CCDC117, FERP1, UBQLN4, WDCP, CTB-52I2.4,
FIGNL1, TRIP13, ENTR1, ALDH4A1, KIF2C, BUB1B, PDGFC, PLBD1, CPSF3, GCNT2, PDE10A, CDCA7L, RP11-251G23.2, SPACDR, UHRF1, MTHFD1, CDCA2, MASTL, E2F3, PDHX, SSR4P1, USP39, CENPI, RP11-550F7.1, IL12A
